microRNA set: vascular endothelial growth factor receptor 2 binding (GO:0043184)
Species: Mus musculus
Database: miEAA, GO Annotations indirect mature

microRNAs (33):
mmu-miR-106a-5p mmu-miR-126a-3p mmu-miR-146a-5p mmu-miR-148a-3p mmu-miR-148b-3p mmu-miR-149-5p mmu-miR-150-5p mmu-miR-152-3p mmu-miR-15a-5p mmu-miR-16-5p mmu-miR-17-3p mmu-miR-17-5p mmu-miR-1894-5p mmu-miR-190a-5p mmu-miR-1960 mmu-miR-20a-5p mmu-miR-20b-5p mmu-miR-29b-3p mmu-miR-301b-3p mmu-miR-329-3p mmu-miR-340-5p mmu-miR-362-3p mmu-miR-362-5p mmu-miR-381-3p mmu-miR-466f-3p
mmu-miR-466i-3p mmu-miR-499-5p mmu-miR-5098 mmu-miR-539-3p mmu-miR-582-5p mmu-miR-677-5p mmu-miR-7b-5p mmu-miR-93-5p
